Organism: Homo sapiens
Source: Enrichr library DepMap WG CRISPR Screens Broad CellLines 2019
Set type: genes whose CRISPR knockout reduces the fitness of a cancer cell line
Resource: https://depmap.org/

Genes (329):
ABCB10, ABCG1, ACLY, ACOT12, ACSL3, ADAR, ADAT3, ADSS2, AHCYL1, ALG12, ALG3, ALG5, ALG6, ALG8, ALG9, AMD1, AP3B1, ARF1, ARHGEF7, ARMC6, ATIC, ATP13A1, ATP5PB, ATP5PO, ATP6V0D1,
ATP6V0E1, BORCS7, BORCS8, BRAT1, BTAF1, BTF3, C19orf25, C19orf67, C1orf74, CAB39, CAD, CAND1, CAPRIN1, CASC3, CCDC51, CCND2, CCP110, CD44, CDC42SE1, CDC50A, CEBPB, CENPS, CEP97, CERT1, CHTF18,
CHTOP, CKAP2L, CLCC1, CLK2, CMIP, CNOT10, COG6, COMMD8, CPAMD8, CSDE1, CSH2, CSNK2A3, CTC1, CTU1, CWC25, CYP4F11, DAND5, DCPS, DDX19B, DERL2, DHX29, DHX35, DNAJA1, DNAJB6, DOCK6,
DOLPP1, DPM1, DPM3, DPPA2, DPPA5, DSCC1, EEF1E1, EFR3A, EGFR, EHBP1L1, EHF, EIPR1, ELF5, ELOF1, ELOVL1, EMC2, ESCO2, ESPN, EXOC2, FAAP24, FAHD2A, FAM120A2P, FAM219A, FANCM, FASN,
FBXO3, FDX2, FIS1, FMO1, FOSL1, FPGS, FUBP1, FURIN, GALE, GART, GDI2, GGNBP2, GNPNAT1, GOLGA6B, GOLGA6L10, GOLGA6L6, GOLGA8N, GOLGA8R, GPATCH1, GPATCH8, GPHRA, GPI, HAX1, HNRNPCL1, HSPA13,
ICMT, IGSF3, ILK, IPPK, IRS2, ISYNA1, ITGA3, ITGB1, ITPKA, KIF20B, KLF5, KRTAP19-3, KRTCAP2, KXD1, LCE1E, LCMT1, LIMS1, LIN52, LIN54, LINC02875, LLPH, LPAR2, LRP1B, LTB4R, LTBP3,
MAEA, MAPRE1, MARCHF5, MARK2, MAST1, MAST3, MEX3A, MGAT1, MIX23, MPDU1, MRPL22, MRPL23, MRPL37, MRPL46, MRPL47, MRPL51, MT2A, MTHFD1, MTMR3, NAGLU, NBN, NEMF, NISCH, NPIPA5, NPIPB5,
NPIPB6, NSRP1, ODR4, OPA1, OR1E2, OR7G2, OR7G3, OST4, PABIR1, PAICS, PCM1, PDCL, PDCL3, PDHX, PFAS, PFDN4, PGGT1B, PGM3, PI4KB, PIGT, PIK3CA, PLGLB2, PMM2, PNISR, POC1A,
POLQ, POTEI, POTEM, PRKCSH, PRODH, PRRG4, PTAR1, PTMA, QSER1, RAB10, RAB18, RAB7A, RAD50, RAD51B, RANBP3, RASL10A, RBM18, RBM4, RELA, REXO1, RFC1, RFK, RHEB, RHOA, RMI2,
RMND5A, RNF103, RNF123, RPIA, RPL13A, RPL22L1, RPP25L, RPRD2, RPS10, RSAD1, RSU1, SAFB, SAMHD1, SCYL1, SEPHS1, SGPP1, SLC1A2, SLC20A1, SLC35A3, SLC3A2, SLC4A5, SLC4A7, SLC7A1, SLCO4A1, SLF1,
SLMAP, SMG8, SMPD1, SNRPB2, SNX17, SOS1, SPAG4, SPDYE1, SPG21, SPINT2, SPTSSA, SRD5A3, SSB, STAMBP, STK11, STN1, STRA13, STT3A, STT3B, STX4, SYNCRIP, SYT15, TCP11L1, TEAD1, TEAD3,
TECR, TFAP4, TGIF1, TIPARP, TMED10, TMEM165, TMEM240, TNPO1, TP63, TRAF2, TRAPPC2L, TRIM37, TRIM49C, TRIM54, TRIR, TRIT1, TRMT10C, TSSK4, TUBA3D, TULP1, TVP23C, UAP1, UBE2C, UBE2K, UBE2Z,
UBE4B, UBIAD1, UFC1, UFSP2, UGP2, UMPS, USE1, USP17L12, USP17L5, UTP6, VCPIP1, VPS36, VPS39, VPS54, WASHC3, WDR54, WDR83, WDR83OS, XPOT, XRCC1, XYLT2, YJEFN3, YWHAZ, ZBTB7A, ZC3H10,
ZNF133, ZNF506, ZNF511, ZNF638

Gene set: YD-15
